Organism: Mus musculus
Source: miEAA, miRTarBase mature

microRNAs (3):
mmu-miR-3470a, mmu-miR-149-5p, mmu-miR-320-3p

microRNA set: Prickle2
